microRNA set: L-lactate dehydrogenase activity (GO:0004459)
Species: Mus musculus
Database: miEAA, GO Annotations indirect mature

microRNAs (5):
- mmu-miR-24-3p
- mmu-miR-34b-3p
- mmu-miR-449a-3p
- mmu-miR-301b-3p
- mmu-miR-19b-3p
